# GOBP_TRANSCRIPTION_INITIATION_AT_RNA_POLYMERASE_I_PROMOTER

Organism: Homo sapiens
Source: MSigDB 2026.2.Hs, GO biological process

transcription initiation at RNA polymerase I promoter

Members (27):
BAZ2A, CAVIN1, POLR1A, POLR1B, POLR1C, POLR1D, POLR1E, POLR1F, POLR1G, POLR1H, POLR2E, POLR2F, POLR2H, POLR2K, POLR2L, RRN3, RRN3P1, RRN3P2, SMARCA4, SMARCB1, TAF1, TAF1B, TAF1C, TBP, UBTF,
UBTFL1, UBTFL6

Exact source: GO:0006361
